Organism: Macaca mulatta
Source: Gene Ontology annotations
Aspect: biological process
Evidence codes: IBA biological aspect of ancestor; IEA electronic annotation

Genes annotated directly (4):
- CORO1C (coronin 1C): involved in, IEA
- SNX1 (sorting nexin 1): involved in, IEA
- SNX5 (sorting nexin 5): involved in, IEA
- TMCC1 (transmembrane and coiled-coil domain family 1): involved in, IBA; IEA

GO term: endosome membrane tubulation
A membrane tubulation process occurring in an endosome membrane.
Identifier: GO:0097750
Synonyms: endosomal membrane tubulation
Parent terms: is a endosome organization; is a membrane tubulation
